Organism: Mus musculus
Source: RegNetwork

Targets (308):
1110065P20Rik, 1700012D01Rik, 1700025G04Rik, 1700041M19Rik, 2210408F21Rik, 2810032G03Rik, 4930583K01Rik, 5430440P10Rik, A430035B10Rik, Adam11, Aftph, Aga, Ahcyl2, Aif1l, Amigo3, Apc2, Apoe, Arap3, Arhgap39, Atf6b, Atp11a, AU022754, Axin2, Bacc1, Bcl11a,
Bcor, Begain, Bmal1, Brd4, Btk, C77370, Cadm2, Cand1, Capn11, Cask, Cdk6, Celf3, Cenpb, Cftr, Chd3, Cic, Clip4, Cltc, Cnnm4, Col27a1, Col4a4, Crb3, Crnde, Ctcf, Ctnna2,
Cyb561d2, Cyld, Ddit3, Ddn, Ddx17, Dedd, Dgkd, Dhh, Dll1, Dmrt1, Dock2, Dpysl3, Dynll2, Dyrk2, E130310I04Rik, E530011L22Rik, Edem3, Eif4enif1, Eif4g1, Epn1, Erf, Esrrg, Etv4, F13a1, Fam131b,
Fam169a, Fbf1, Fbxl16, Fbxl19, Fgf9, Fndc5, Fos, Frmd6, Frrs1l, Gabbr1, Gabre, Gemin4, Ggn, Gm15417, Gm4285, Gm53, Gm6793, Gmppb, Gpr27, Gpr62, Gpx4, Grk5, Gtf2ird1, Hecw1, Hes2,
Hivep1, Hmgcs1, Hnrnpa3, Hnrnpab, Hoxb7, Hoxb8, Hp1bp3, Hr, Hs6st2, Igf2, Iglon5, Igsf1, Igsf11, Il17rd, Ing3, Irak1, Itga5, Jph1, Kat5, Kcnab3, Kcnq5, Kctd1, Krt42, Larp4, Lcorl,
Lgr6, Lhx2, Lonp1, Lrrc41, Lrrfip1, Ly6g6d, Ly6g6e, Map3k3, Marcksl1, Mark2, Mdfic, Meis2, Mex3c, Micu3, Mindy2, Mir17, Mir17hg, Mir18, Mir1895, Mir1942, Mir19a, Mir19b-1, Mir20a, Mir483, Mir5125,
Mir5131, Mir5132, Mir568, Mir6350, Mir6395, Mir718, Mir92-1, Mllt6, mmu-miR-17-3p, mmu-miR-17-5p, mmu-miR-18a-3p, mmu-miR-18a-5p, mmu-miR-1964-3p, mmu-miR-1964-5p, mmu-miR-19a-3p, mmu-miR-19a-5p, mmu-miR-19b-1-5p, mmu-miR-19b-3p, mmu-miR-20a-3p, mmu-miR-20a-5p, mmu-miR-483-3p, mmu-miR-483-5p, mmu-miR-5132-3p, mmu-miR-5132-5p, mmu-miR-6392-3p,
mmu-miR-6392-5p, mmu-miR-92a-1-5p, mmu-miR-92a-3p, Mos, Mpped2, Msl1, Mta2, Myh10, Nalf1, Ncor1, Ndufa6, Ndufb8, Nebl, Neurl1a, Nfia, Nfyb, Nhsl2, Nr1d1, Nr2f1, Nrxn2, Nucleolin, Or52m2, Osbpl7, Pabpn1, Pappa2,
Pbx2, Pbxip1, Pcna, Pcnx3, Pfkm, Phactr1, Phf12, Picalm, Pip4k2b, Pitpnm1, Pitpnm3, Pkm, Plekhh3, Pprc1, Prdm8, Prob1, Prr18, Prss53, Psmb4, Psmd3, Ptpn12, Purg, Rala, Ralbp1, Ranbp1,
Rangrf, Rarg, Rasgrf1, Rbm41, Rbx1, Rhbdd3, Rlim, Rtn1, S100a16, Sbno1, Sfswap, Shank3, Sirt2, Six4, Skor1, Slc16a2, Slc16a6, Slc17a7, Slc22a23, Slc25a28, Slc44a1, Slc4a1, Slitrk1, Smad3, Smarca1,
Smarcd1, Snord82, Snx27, Sp7, Sppl2c, Sptbn4, Srf, Srrm1, St3gal2, Stag2, Susd4, Suv39h2, Syncrip, Tbc1d22a, Tbcc, Tbx3, Tgfb3, Thoc6, Tle4, Tlk2, Tmem190, Tmem200b, Tmem25, Tmtc2, Tnfrsf12a,
Tnpo2, Tnrc6c, Tns1, Trim32, Trim72, Trip12, Tspan18, Tspan2, Tusc2, U05342, Uap1l1, Ube2b, Ube2d3, Ube2g1, Ube2h, Ube2z, Ubr4, Unc79, Usf3, Usp21, Wdr20, Xkr4, Xpo7, Zbtb7b, Zfp282,
Zfp407, Zfp428, Zfp710, Zfp91, Zfpm2, Zic4, Zmym2, Znrf1

Regulator: Spz1 (spermatogenic leucine zipper 1)
